Organism: Mus musculus
Source: miEAA, miRPathDB GO Biological process mature

microRNAs (2):
mmu-miR-5104, mmu-miR-590-5p

microRNA set: regulation of myoblast differentiation
